CAMTA1 (calmodulin binding transcription activator 1)
Homo sapiens, ChEA3 tissue library, upper GI

Content: genes co-expressed with the factor in samples of this tissue

Co-expressed genes (300):
GAP43, PCSK1N, PRPH, ELAVL4, DPYSL5, UCHL1, CTNNA2, MAPT, SCN3B, CRABP1, NICOL1, INA, MAP2, GNAO1, BEX1, DPYSL2, CHRNA3, RTN1, BEX2, CELF4, DPYSL3, MYT1L, MAP1B, TUBB2B, BSCL2,
RET, MLLT11, COX5A, MIF, TUBA1A, PHOX2A, HOXD3, ATP1A3, BEX5, TUBB3, STMN2, RAB6B, ANK2, ELAVL3, SLC5A7, JPH4, CHODL, FAIM2, VAT1L, PGM2L1, NCAM1, RUFY3, COX6A1, DCX, NSG1,
STAC, PAFAH1B3, PLPPR5, DRC5, SEZ6L, FXYD7, HAND2, CELF5, NDUFB7, NAP1L5, SYNGR3, STMN4, RUNDC3B, VIP, MAP1LC3A, SCG5, DUSP26, GNG3, CALM2, SRP14, KIF1A, TMEM59L, CRIP2, VAMP2, NOS1,
LIX1, CHGB, NCOA7, RAMP1, STXBP1, KIF3C, RNF5, EIF1B, BASP1, ATP6V1G2, SYT11, NELL2, C14orf132, TUBB2A, GNG8, DYNC1I2, CCDC167, APLP1, CRMP1, NOL4L, KHDRBS3, RPL12P20, MAP7D2, NBEA, NDUFB2,
CPLX2, MAB21L1, NDUFAF3, SYCE1L, PKIA, TMSB10, ANKS1B, NANOS3, C18orf32, NDUFB8, UQCR11, TBX3, COPS9, REEP1, KIFAP3, FIMP1, FAU, LY6H, FEZ1, MARCKSL1, CHD5, JPT1, ATCAY, PCLO, SERF1B,
C19orf12, GPR19, ESD, CNGB1, ETV1, ATP5ME, ANKRD24, PPP2R2B, SYT4, CCNI, SEMA4F, CACNA1B, PCDHA13, LHFPL4, CUTA, NEFL, MAPK8IP2, CALM1, SLIRP, NREP, CNTNAP2, BEX3, PHOX2B, CCDC28B, NPY,
RP11-2J18.1, KIF3A, TBPL1, GRIK1, GABRB3, DPP6, CADM1, ENO2, CCDC184, SCN9A, KIF5A, MCRIP1, NPY2R, DNER, GABARAP, OCIAD2, L1CAM, CHST8, TAGLN3, NWD2, SCG3, FAM177A1, UNC5D, FXYD6, HRK,
SEPTIN6, TMEFF2, PFDN4, H3-3A, HOXD4, NDUFB1, TBCB, PRMT2, KLHDC8A, RP11-293G6__B.8, NGB, GS1-541M1.2, RPS3AP33, UQCRQ, DLGAP2, C19orf81, PTPRR, MAP6, TMSB10P1, TRIB2, CST8, AFG3L2P1, CALY, HSP90AB6P, TIMM13,
IFI27L2, GABARAPL2, ATP5MC2, GRIA4, CEP15, MAGED4B, SGIP1, TAFA5, GAL, NNAT, ATP5F1E, PAK5, DNAJC6, MGST3, TSPAN7, JAKMIP1, PLPP4, BEX4, AMER2, RPL23AP12, TUBB4A, FCHO1, UBE2B, SYT1, OLFM1,
ZNRF2P1, ZCCHC12, AC062022.1, SNRPN, MORN4, APC2, DYNLRB1, RFPL2, SC5D, AF186192.5, MRPL20, DDA1, RPSAP40, NACAD, FREM3, ATP6V0B, PTPMT1, CTD-2301A4.3, NOP10, PRCD, CFAP20, DLX2, AC254952.1, AC018463.4, DRAP1,
ST8SIA3, PRR36, GPX1P2, MMACHC, GNG2, SLC25A4, PRDX5, FABP3, TMEM255A, ZC2HC1A, SYBU, FRS3, NDUFA11, PNMA8B, RPL23AP38, COX4I1, RPS7P6, RAB3B, RABAC1, BAALC, ATP5MG, CDH2, CDKN1C, UBL5, LOC102724594,
MICOS10, POP7, YWHAH, ARL16, CIAO2B, AC092610.12, RETREG1, RPL23AP75, CACNB3, GPR37L1, CISD1, RP11-267J23.4, RPS28, SEZ6L2, LRRTM2, SCN3A, TCEAL2, TENM2, ARHGDIG, ELOB, NRXN2, ANKRD13C-DT, GRAP2, MT-CO3, SCG2
